MP_ABNORMAL_ESOPHAGUS_MORPHOLOGY
Mus musculus, MSigDB 2026.2.Mm, Mammalian Phenotype Ontology

any structural anomaly of the part of the digestive canal through which food passes from the pharynx to the stomach

Exact source: MP:0000467

Members (66):
- Abl1 (Abl proto-oncogene 1, non-receptor tyrosine kinase)
- Adam17 (a disintegrin and metallopeptidase domain 17)
- Atp2a2 (ATPase, Ca++ transporting, cardiac muscle, slow twitch 2)
- Chrd (chordin)
- Chuk (conserved helix-loop-helix ubiquitous kinase)
- Col19a1 (collagen, type XIX, alpha 1)
- Cplane2 (ciliogenesis and planar polarity effector 2)
- Dhrs7b (dehydrogenase/reductase 7B)
- Dnai3 (dynein axonemal intermediate chain 3)
- Dync2h1 (dynein cytoplasmic 2 heavy chain 1)
- Efnb2 (ephrin B2)
- Egfr (epidermal growth factor receptor)
- Fendrr (Foxf1 adjacent non-coding developmental regulatory RNA)
- Foxp4 (forkhead box P4)
- Fuz (fuzzy planar cell polarity protein)
- Fzd4 (frizzled class receptor 4)
- Gli2 (GLI-Kruppel family member GLI2)
- Gucy1b1 (guanylate cyclase 1, soluble, beta 1)
- Hoxc4 (homeobox C4)
- Ift172 (intraflagellar transport 172)
- Ip6k2 (inositol hexaphosphate kinase 2)
- Irf6 (interferon regulatory factor 6)
- Itch (itchy, E3 ubiquitin protein ligase)
- Itgb4 (integrin beta 4)
- Jam3 (junction adhesion molecule 3)
- Kdf1 (keratinocyte differentiation factor 1)
- Keap1 (kelch-like ECH-associated protein 1)
- Kit (Kit proto-oncogene receptor tyrosine kinase)
- Krt13 (keratin 13)
- Krt14 (keratin 14)
- Krt15 (keratin 15)
- Krt4 (keratin 4)
- Krt5 (keratin 5)
- Krt6a (keratin 6A)
- Krt6b (keratin 6B)
- Lmna (lamin A)
- Mgat4d (MGAT4 family, member D)
- Mmp15 (matrix metallopeptidase 15)
- Mogs (mannosyl-oligosaccharide glucosidase)
- Nkx2-1 (NK2 homeobox 1)
- Nog (noggin)
- Nos1 (nitric oxide synthase 1, neuronal)
- Pbx1 (pre B cell leukemia homeobox 1)
- Pcsk5 (proprotein convertase subtilisin/kexin type 5)
- Pdgfra (platelet derived growth factor receptor, alpha polypeptide)
- Plg (plasminogen)
- Qsox1 (quiescin Q6 sulfhydryl oxidase 1)
- Rab25 (RAB25, member RAS oncogene family)
- Ripk4 (receptor-interacting serine-threonine kinase 4)
- Sharpin (SHANK-associated RH domain interacting protein)
- Shh (sonic hedgehog signaling molecule)
- Slc4a2 (solute carrier family 4 (anion exchanger), member 2)
- Slc9a3 (solute carrier family 9 (sodium/hydrogen exchanger), member 3)
- Snrnp27 (small nuclear ribonucleoprotein 27 (U4/U6.U5))
- Sox2 (SRY (sex determining region Y)-box 2)
- Sox4 (SRY (sex determining region Y)-box 4)
- Spry2 (sprouty RTK signaling antagonist 2)
- Sqstm1 (sequestosome 1)
- Sulf2 (sulfatase 2)
- Tbc1d32 (TBC1 domain family, member 32)
- Thbs1 (thrombospondin 1)
- Trp63 (transformation related protein 63)
- Vsig10l (V-set and immunoglobulin domain containing 10 like)
- Wbp11 (WW domain binding protein 11)
- Wdpcp (WD repeat containing planar cell polarity effector)
- Wdr35 (WD repeat domain 35)
